# hsa-miR-769-3p

Organism: Homo sapiens
Source: DIANA-TarBase v9

Targets supported by CLASH (5):
AGO1, HOXA11, NIPA2, PHAX, RPL32

Targets supported by HITS-CLIP (81):
ABCC5, AP2B1, APPBP2, ARAP2, ARID2, ATP2B3, ATXN2, BOD1L1, BRD1, BUB3, CAMK2A, CAMTA1, CDH13, CEP43, CLASP2, COL4A1, COPA, CROT, CUEDC2, DLD, DNAJC7, ECPAS, EHMT1, EIF4A1, EML5,
EPHA7, ESYT1, FAM169A, FAM222B, FBXO16, FEM1B, GABBR2, GFM1, GGT7, GLS, GLUD1, GSPT2, GYG1, HELZ, KIAA1217, KLF11, LIPH, LMBR1L, MAPKAP1, MIGA1, MINDY3, MINK1, MPHOSPH8, MPPED2, MYO5A,
PCDHGC4, PDE3B, PHYHIPL, PLA2R1, PLPPR5, PPP1R3F, PRDM2, PRKCB, R3HDM1, RAD54L2, RBM22, RIMS2, ROBO1, SBF2, SEC62, SMARCA5, STARD9, STIM2, TCTN2, TLK1, TLK2, TMEM127, TNPO1, TOR1AIP2, TRHDE,
TRIM33, VWA5B2, WDR75, XPO5, ZFHX4, ZFYVE16

Targets supported by HITS-CLIP, PAR-CLIP (4):
- SF1 (splicing factor 1)
- CASZ1 (castor zinc finger 1)
- FBXO38 (F-box protein 38)
- RNF10 (ring finger protein 10)

Targets supported by PAR-CLIP (257):
RBM27, ITGB8, METTL24, USP31, CBX3, YTHDF3, MIB1, ACVR2A, THRA, EIF5B, CFTR, RCE1, NUFIP2, NCK2, PBX3, TMEM263, QPCT, DSEL, WIPF2, PSMD3, PSMG2, LEMD2, UBAC2, GATAD2A, HIKESHI,
PTPN23, ZBTB38, PPM1B, PRPF4, NSD1, TMEM168, BLOC1S6, RIF1, TCF7, DDX1, SND1, TCF3, WDR5, HROB, MTF2, ACTB, TENT5C, ZNF93, ACTR3, SPG11, SGK1, TFRC, RPS6KA1, POLD1, FSCN1,
SNX4, KIF19, TNPO2, MTDH, ATP6V0D1, CIDEB, FEM1C, EWSR1, FSTL5, WDR76, SRSF4, OGT, RHOG, TNFSF13B, ACVR2B, HDGFL3, MAU2, NUDCD3, IGF2BP3, DHX16, SPPL3, RHOU, CENPT, RNF169, TRAM2,
HIPK3, DUSP1, PARP4, ETNK1, CBX5, HHATL, HIVEP1, PTBP1, BRAP, CNNM2, STRN3, CDCA7, MBTPS1, SNRPF, ANXA7, MAGED2, BLTP2, RASGRP1, ZNF281, POFUT4, GYS1, PSME1, G2E3, TAF6, CNOT7,
ZBTB37, POLR3F, FBN1, SUGP2, SH3PXD2A, AP1B1, PAF1, RLF, PRPF8, VPS53, EMSY, SMAD3, ELP5, PRICKLE2, CDK16, MBTD1, ARID3A, BACE2, CLOCK, MKNK2, QSER1, ARHGAP35, VIRMA, DDB1, NDUFA2,
EIF3D, ELF4, WDFY1, CTNNA1, KPNA6, BAG4, BAZ2A, VANGL1, KLHL11, MRPS11, RSBN1, CHIC1, ARHGAP5, SLC25A36, CACNA1E, MGA, MCM2, NDUFB10, PRP4K, SKA3, RPTOR, NCOA6, PIWIL1, LCORL, CCNT1,
PICALM, PPP1R11, ZNF552, MARF1, ACTR1A, ANLN, UFC1, METTL3, DNAJB4, ASH1L, TXNDC5, ACTL6A, MSL1, MTCL1, LTA, THOC7, RNF44, RPS6KB2, LCOR, SHPK, HNRNPF, AHCY, SWAP70, GSPT1, MAP3K4,
ILK, UBE2Q1, YME1L1, LRRC8A, ZNF550, MCM3, GEM, MBD6, STAU1, SRRM2, SLC4A2, CRIM1, TRUB2, KAT6A, MYO19, TUBA1B, ESYT2, AAR2, INO80D, DENND5A, H2BC5, HOXC4, TMEM245, RGMB, BIRC3,
PHC3, ZKSCAN1, MN1, NFE2L1, ORMDL3, SART3, TBCC, CTDNEP1, LMNB1, ZMYND11, BTBD1, KLHL20, C3, EXOSC9, SERPINB9, PYURF, DCAF13, PIK3CB, NDE1, NUBP1, AURKB, ABL2, IKZF2, DCAF8, CDK17,
PRPF31, RAB18, RPL10, EXOC2, PDHX, TAB2, NCOR1, MPST, HAUS2, IER3, ENAH, CWC22, LRRC38, UGCG, MYC, SMUG1, HASPIN, OXA1L, H4C4, FLNC, RFX7, HYCC2, LRIF1, ASXL1, XRCC5,
EIF2AK4, PDZD8, PRPF3, LENG8, SNRPD2, FOXJ3, JUP

Targets supported by qCLASH (7):
- DAZAP1 (DAZ associated protein 1)
- MT-ATP8 (mitochondrially encoded ATP synthase 8)
- MT-CO1 (mitochondrially encoded cytochrome c oxidase I)
- MT-CO3 (mitochondrially encoded cytochrome c oxidase III)
- MT-ND1 (mitochondrially encoded NADH dehydrogenase 1)
- MT-ND5 (mitochondrially encoded NADH dehydrogenase 5)
- YY1 (YY1 transcription factor)
